Organism: Candida tropicalis MYA-3404
Source: Gene Ontology annotations
Aspect: biological process
Evidence codes: IEA electronic annotation

Genes annotated directly (1):
- CEK1 (mitogen-activated serine/threonine-protein kinase): acts upstream of or within, IEA

GO term: regulation of iron ion transport
Any process that modulates the frequency, rate or extent of the directed movement of iron ions (Fe) into, out of or within a cell, or between cells, by means of some agent such as a transporter or pore.
Identifier: GO:0034756
Synonyms: regulation of Fe transport; regulation of iron transport
Parent terms: is a regulation of metal ion transport
Regulates: regulates iron ion transport
